GO term: negative regulation of coagulation
Species: Bos taurus
Database: Gene Ontology annotations
Description: Any process that stops, prevents, or reduces the frequency, rate or extent of coagulation.
Identifier: GO:0050819
Synonyms: down regulation of coagulation; down-regulation of coagulation; downregulation of coagulation; negative regulation of clotting
Parent terms: is a regulation of coagulation; is a negative regulation of multicellular organismal process
Regulates: negatively regulates coagulation
Child terms with annotated genes: negative regulation of blood coagulation (28)
Aspect: biological process
Evidence codes: IBA biological aspect of ancestor; IEA electronic annotation; ISS sequence or structural similarity

Genes annotated directly (5):
- A0AAA9THP8: involved in, IEA
- ANXA5 (annexin A5): involved in, IEA
- PROC (protein C, inactivator of coagulation factors Va and VIIIa): involved in, ISS
- PROCR (protein C receptor): involved in, IEA; IBA
- PROS1 (protein S): involved in, IBA

Further genes annotated to more specific terms (27):
- A0A3Q1MBI9
- A0AAF6ZA83
- ADAMTS18 (ADAM metallopeptidase with thrombospondin type 1 motif 18)
- ALOX12 (arachidonate 12-lipoxygenase, 12S type)
- APOE (apolipoprotein E)
- APOH (apolipoprotein H)
- CD9 (CD9 molecule)
- CPB2 (carboxypeptidase B2)
- F11 (coagulation factor XI)
- F12 (coagulation factor XII)
- FGA (fibrinogen alpha chain)
- FGG (fibrinogen gamma chain)
- GP1BA (glycoprotein Ib platelet subunit alpha)
- KLKB1 (kallikrein B1)
- KNG1 (kininogen 1)
- P00974
- PDGFA (platelet derived growth factor subunit A)
- PLAU (plasminogen activator, urokinase)
- PLG (plasminogen)
- PRKCD (protein kinase C delta)
- PRKG1 (protein kinase cGMP-dependent 1)
- SERPINB10 (serpin family B member 10)
- SERPINE1 (serpin family E member 1)
- SERPINE2 (serpin family E member 2)
- SH2B3 (SH2B adaptor protein 3)
- TFPI (tissue factor pathway inhibitor)
- TMX1 (thioredoxin related transmembrane protein 1)
